Organism: Homo sapiens
Source: Harmonizome dataset CTD Gene-Disease Associations
Set type: disease
Association: gene-disease associations by manual literature curation
Measurement: association by literature curation

Genes (262):
SLC22A2, CYP3A4, FOS, DRD2, BDNF, KCNH2, TNF, PRL, JUN, ABCB1, MAPK1, CASP3, IL6, EGR1, FAS, CYP2C19, DRD1, MAPK3, TAGLN, BCL2, CYP2D6, BAX, RELA, GSK3B, DEPP1,
NUPR1, GAD1, NFKB1, PPP3CA, GSTP1, PPP1R1B, CDK5, CRH, INHBE, HTR2C, CAT, ALDH1A1, CYP1A2, NR3C1, MAPK8, GRIA2, SLC2A3, GABRB3, FOSB, CCND1, MAPK14, GDPD3, CYP2C9, GABRA1, PENK,
TP53, IFNG, JUNB, AKT1, SCD, FABP1, NOS2, CASP7, ASNS, CYP3A5, CCND3, NPY, DUSP1, TH, HMGCS1, UNG, ATP1A1, BCL2L1, SOD1, NTRK2, SLC6A4, GAD2, LSS, GRIN2A, WIPI1,
GRIN2B, GNAS, RELN, NUCLEOLIN, NR0B2, GRIK2, FSHB, NFKBIA, CYP1A1, EPO, CXCL8, RGS4, PDIA4, GRIA1, VEGFA, HERPUD1, ABCG2, HSPB1, POR, PDYN, ICAM1, IL1B, HMOX1, ATF3, TRIM2,
MPO, PDE4B, SLC1A2, UGT1A1, DDIT3, GOT2, ALB, CAMK4, CASP8, SNAP25, SERPINA3, CTNNB1, GUCY1B1, GNAI2, ASAH1, CSNK2A1, CES2, CALR, GJA1, SREBF2, GRIN1, RGS2, TNFSF11, KLHL7, HTR1A,
TNFRSF11B, FMOD, SEPTIN4, MYC, FNDC4, SLC17A7, GRIK5, PARP1, ODC1, RASGRF1, MAP2K2, SLC6A3, PER1, RRM2, NR1I2, TAC1, NPTX2, CXCL10, LHB, NPAS2, OPRM1, HSPA1B, XRCC4, ITPKA, ANXA4,
STBD1, MGAT2, ARC, CNR1, CYP2B6, UGDH, AKT2, NR1I3, SLC22A7, CDKN1A, GABRD, SLC47A1, ID2, MSH2, BAG3, SLC22A3, GAP43, EFNB1, BUB1B, INS, CREB1, TNFRSF10B, ABCC1, GPX1, CP,
RAPGEF4, GFAP, ST13, ACHE, TYMS, NR4A1, NCAN, GSK3A, CDC6, CALM2, HRH1, DLAT, HIGD1A, NRP1, MSMO1, UGT2B17, KCNN2, EFNA2, MBP, NGF, SOD2, GABRA2, MKI67, PRKACA, PDLIM7,
CDKN1B, HSPA8, NR4A2, CTSL, SLC22A6, TPM1, CYP2C8, SULT1A1, BACH1, DHFR, EGR2, LGALS3BP, KLF6, TOB1, IL10, ABCC2, FGF2, POLA1, MCL1, TEX261, HTR3A, GSTM1, BNIP3, XIAP, MALAT1,
PLA2G4A, SYT2, PRKCE, GRIN2C, GEM, PKM, BMAL1, APAF1, OSBPL8, CASP9, HOMER1, SERPINE2, GRIA3, RFC3, RAC1, CDH1, ANXA5, PBX3, ECHS1, IL2, ADCY8, KLHL24, PRPF38B, CFLAR, CCNE1,
ANGPTL4, TRH, ECT2, EFNB3, KIFAP3, CCNB2, CCNA2, AP2B1, PPP1R15A, SLC25A23, LARGE1, MAGED1

Gene set: Ocular Motility Disorders
Link: http://ctdbase.org/detail.go?type=disease&acc=MESH:D015835
